# HUNK (hormonally up-regulated Neu-associated kinase)

Organism: Homo sapiens
Source: KEA3, STRING.bind library
Content: physical partners from STRING

Interacting proteins (19):
SLC2A13, STRADB, OXSR1, PRKAG3, PRKAB2, SLC2A6, PRKAG1, CAB39, STRADA, SLC2A8, STK39, PRKAB1, CAMKK1, SLC2A12, CAB39L, SLC2A10, PRKAG2, CAMKK2, RABEP1
